Disease: left ventricular failure
Species: Caenorhabditis elegans
Database: Alliance of Genome Resources disease annotations
Description: A congestive heart failure that is characterized by dysfunction of the left ventricle, resulting insufficient delivery of blood to vital organs.
Identifier: DOID:0051064
Synonyms: left heart failure; left ventricular dysfunction; left ventricular dysfunctions
Parent terms: is a Ventricular Dysfunction
Evidence codes: IEA electronic annotation

Associated genes (17):
- F32B5.1 (arginine kinase): marker via orthology, IEA based on CKB (Hsa), CKM (Hsa)
- nhx-3 (putative Na(+)/H(+) antiporter nhx-3): marker via orthology, IEA based on Slc9a3 (Rno)
- anmt-3 (Nicotinamide N-methyltransferase-like): marker via orthology, IEA based on NNMT (Hsa)
- argk-1 (arginine kinase): marker via orthology, IEA based on CKB (Hsa), CKM (Hsa)
- cpi-2 (Cystatin cpi-2): marker via orthology, IEA based on CST3 (Hsa)
- cts-1 (putative citrate synthase, mitochondrial): marker via orthology, IEA based on Cs (Rno)
- anmt-1 (Nicotinamide N-methyltransferase): marker via orthology, IEA based on NNMT (Hsa)
- ZC434.8 (putative arginine kinase ZC434.8): marker via orthology, IEA based on CKB (Hsa), CKM (Hsa)
- W10C8.5 (arginine kinase): marker via orthology, IEA based on CKB (Hsa), CKM (Hsa)
- nhx-9 (putative Na(+)/H(+) antiporter nhx-9): marker via orthology, IEA based on Slc9a3 (Rno)
- K08B4.7 (Cystatin): marker via orthology, IEA based on CST3 (Hsa)
- F46H5.3 (putative arginine kinase F46H5.3): marker via orthology, IEA based on CKB (Hsa), CKM (Hsa)
- nhx-6 (Sodium/hydrogen exchanger): marker via orthology, IEA based on Slc9a3 (Rno)
- ador-1 (G-protein coupled receptors family 1 profile domain-containing protein): marker via orthology, IEA based on Adora1 (Rno)
- ampd-1 (AMP deaminase): implicated via orthology, IEA based on AMPD1 (Hsa)
- cpi-1 (Cystatin cpi-1): marker via orthology, IEA based on CST3 (Hsa)
- nhx-2 (Na(+)/H(+) exchanger protein 2): marker via orthology, IEA based on Slc9a3 (Rno)
